Organism: Mus musculus
Source: Enrichr library MGI Mammalian Phenotype Level 4 2024
Set type: genes associated with a phenotype
Resource: http://www.informatics.jax.org/

Genes (14):
- Zfp318 (zinc finger protein 318)
- Cd40lg (CD40 ligand)
- Ebf1 (early B cell factor 1)
- Trp53bp1 (transformation related protein 53 binding protein 1)
- Tnfrsf13c (tumor necrosis factor receptor superfamily, member 13c)
- Stk4 (serine/threonine kinase 4)
- Ccdc171 (coiled-coil domain containing 171)
- Btk (Bruton agammaglobulinemia tyrosine kinase)
- Pax5 (paired box 5)
- Ptpn6 (protein tyrosine phosphatase, non-receptor type 6)
- Bcl3 (B cell leukemia/lymphoma 3)
- Vav1 (vav guanine nucleotide exchange factor 1)
- Lmbr1l (limb region 1 like)
- Lig4 (ligase IV, DNA, ATP-dependent)

Gene set: Decreased IgD Level MP:0002491
